# hsa-miR-643

Organism: Homo sapiens
Source: DIANA-TarBase v9

Targets supported by HITS-CLIP (108):
- ADNP (activity dependent neuroprotector homeobox)
- AKIRIN2 (akirin 2)
- APLP2 (amyloid beta precursor like protein 2)
- ARFIP2 (ARF interacting protein 2)
- ARHGAP21 (Rho GTPase activating protein 21)
- ATP6V1G2-DDX39B (ATP6V1G2-DDX39B readthrough (NMD candidate))
- BZW1 (basic leucine zipper and W2 domains 1)
- C22orf39 (chromosome 22 open reading frame 39)
- CADM2 (cell adhesion molecule 2)
- CAPZA1 (capping actin protein of muscle Z-line subunit alpha 1)
- CCNB1 (cyclin B1)
- CCT8 (chaperonin containing TCP1 subunit 8)
- CNOT1 (CCR4-NOT transcription complex subunit 1)
- CREBBP (CREB binding lysine acetyltransferase)
- CSNK1A1 (casein kinase 1 alpha 1)
- DACH1 (dachshund family transcription factor 1)
- DAG1 (dystroglycan 1)
- DCLK1 (doublecortin like kinase 1)
- DDX39B (DExD-box helicase 39B)
- DDX6 (DEAD-box helicase 6)
- DENND4A (DENN domain containing 4A)
- DIRAS2 (DIRAS family GTPase 2)
- DYRK1A (dual specificity tyrosine phosphorylation regulated kinase 1A)
- EIF1B (eukaryotic translation initiation factor 1B)
- EIF3J (eukaryotic translation initiation factor 3 subunit J)
- ENSG00000285542
- ENSG00000285827
- EZR (ezrin)
- FAM13B (family with sequence similarity 13 member B)
- FAT3 (FAT atypical cadherin 3)
- FBN1 (fibrillin 1)
- FBN2 (fibrillin 2)
- FOXF2 (forkhead box F2)
- GAPVD1 (GTPase activating protein and VPS9 domains 1)
- GOLGB1 (golgin B1)
- HAUS4 (HAUS augmin like complex subunit 4)
- HECTD4 (HECT domain E3 ubiquitin protein ligase 4)
- HIF1A (hypoxia inducible factor 1 subunit alpha)
- HIRA (histone cell cycle regulator)
- HMGB1 (high mobility group box 1)
- HNRNPDL (heterogeneous nuclear ribonucleoprotein D like)
- HUWE1 (HECT, UBA and WWE domain containing E3 ubiquitin protein ligase 1)
- IRF2BP2 (interferon regulatory factor 2 binding protein 2)
- JADE2 (jade family PHD finger 2)
- KBTBD2 (kelch repeat and BTB domain containing 2)
- KIF2A (kinesin family member 2A)
- KLF9 (KLF transcription factor 9)
- KMT2A (lysine methyltransferase 2A)
- KMT2C (lysine methyltransferase 2C)
- LRRC8D (leucine rich repeat containing 8 VRAC subunit D)
- LRRN2 (leucine rich repeat neuronal 2)
- LZTR1 (leucine zipper like post translational regulator 1)
- MAP2 (microtubule associated protein 2)
- MARCHF6 (membrane associated ring-CH-type finger 6)
- MEF2C (myocyte enhancer factor 2C)
- MFF (mitochondrial fission factor)
- MMP16 (matrix metallopeptidase 16)
- NCOA2 (nuclear receptor coactivator 2)
- NEO1 (neogenin 1)
- NLGN1 (neuroligin 1)
- NPC1 (NPC intracellular cholesterol transporter 1)
- NR3C1 (nuclear receptor subfamily 3 group C member 1)
- NUMBL (NUMB like endocytic adaptor protein)
- OLFM1 (olfactomedin 1)
- OPCML (opioid binding protein/cell adhesion molecule like)
- PAFAH1B1 (platelet activating factor acetylhydrolase 1b regulatory subunit 1)
- PAK2 (p21 (RAC1) activated kinase 2)
- PARVA (parvin alpha)
- PDE1A (phosphodiesterase 1A)
- PEX5L (peroxisomal biogenesis factor 5 like)
- PIM3 (Pim-3 proto-oncogene, serine/threonine kinase)
- PIP4P2 (phosphatidylinositol-4,5-bisphosphate 4-phosphatase 2)
- POU2F1 (POU class 2 homeobox 1)
- PPP4R3B (protein phosphatase 4 regulatory subunit 3B)
- PRICKLE2 (prickle planar cell polarity protein 2)
- RAN (RAN, member RAS oncogene family)
- RAVER2 (ribonucleoprotein, PTB binding 2)
- RGS2 (regulator of G protein signaling 2)
- RICTOR (RPTOR independent companion of MTOR complex 2)
- ROBO1 (roundabout guidance receptor 1)
- ROCK2 (Rho associated coiled-coil containing protein kinase 2)
- RSBN1 (round spermatid basic protein 1)
- SF1 (splicing factor 1)
- SF3B3 (splicing factor 3b subunit 3)
- SGTA (small glutamine rich tetratricopeptide repeat co-chaperone alpha)
- SLC35F1 (solute carrier family 35 member F1)
- SLC39A6 (solute carrier family 39 member 6)
- SLC6A6 (solute carrier family 6 member 6)
- SMG1 (SMG1 nonsense mediated mRNA decay associated PI3K related kinase)
- SNX7 (sorting nexin 7)
- SOX11 (SRY-box transcription factor 11)
- SPIN1 (spindlin 1)
- THBS1 (thrombospondin 1)
- TICRR (TOPBP1 interacting checkpoint and replication regulator)
- TLE4 (TLE family member 4, transcriptional corepressor)
- TNPO1 (transportin 1)
- TRPM4 (transient receptor potential cation channel subfamily M member 4)
- UBQLN2 (ubiquilin 2)
- UGCG (UDP-glucose ceramide glucosyltransferase)
- USP47 (ubiquitin specific peptidase 47)
- VPS13A (vacuolar protein sorting 13 homolog A)
- WBP11 (WW domain binding protein 11)
- YME1L1 (YME1 like 1 ATPase)
- YPEL5 (yippee like 5)
- YWHAG (tyrosine 3-monooxygenase/tryptophan 5-monooxygenase activation protein gamma)
- ZC3H6 (zinc finger CCCH-type containing 6)
- ZNF281 (zinc finger protein 281)
- ZNF283 (zinc finger protein 283)
